peptide biosynthetic process
Escherichia coli K-12, Gene Ontology annotations

The chemical reactions and pathways resulting in the formation of peptides, compounds of 2 or more (but usually less than 100) amino acids where the alpha carboxyl group of one is bound to the alpha amino group of another. This may include the translation of a precursor protein and its subsequent processing into a functional peptide.

Identifier: GO:0043043
Synonyms: peptide anabolism; peptide biosynthesis; peptide formation; peptide synthesis
Parent terms: is a peptide metabolic process; is a biosynthetic process
Child terms with annotated genes: nonribosomal peptide biosynthetic process (12)
Aspect: biological process
Evidence codes: IEA electronic annotation

Genes annotated directly (2):
- EfpL: involved in, IEA
- EF-P: involved in, IEA

Further genes annotated to more specific terms (12):
- entB (enterobactin synthase component B)
- gshB (glutathione synthetase)
- ybdZ (enterobactin biosynthesis protein YbdZ)
- entH (proofreading thioesterase in enterobactin biosynthesis)
- fadK (medium-chain-fatty-acid--CoA ligase)
- entF (apo-serine activating enzyme)
- entC (isochorismate synthase EntC)
- entD (phosphopantetheinyl transferase EntD)
- gshA (glutamate--cysteine ligase)
- entE (2,3-dihydroxybenzoate-AMP ligase)
- entA (2,3-dihydro-2,3-dihydroxybenzoate dehydrogenase)
- ahpC (alkyl hydroperoxide reductase, AhpC component)
